# RFPL1-AS1

Organism: Homo sapiens
Source: miEAA, NPInter mature

microRNAs (1):
hsa-miR-106a-3p
